protein kinase C binding (GO:0005080)
Caenorhabditis elegans, WormEnrichr library GO Molecular Function 2018

Set type: genes annotated to a Gene Ontology molecular function

Genes (13):
sqst-2, gldi-4, sqst-4, num-1, mlk-1, sqst-1, rack-1, Y57G11C.22, sqst-3, sqst-5, C09G1.4, rpn-2, par-6
